Factor: Dot1l (DOT1 like histone lysine methyltransferase)
Species: Mus musculus
Database: ChIP-Atlas target genes
Method: ChIP-seq peaks within 1 kb of the transcription start site, averaged over public experiments; at most 1,000 genes are listed

Genes ranked by mean peak score (10):
Dux, Sfi1, Sspn, Gm21190, Gm2237, Rrs1, Edn1, Bcat1, Dmd, Cdh1
